Organism: Saccharomyces cerevisiae S288C
Source: Gene Ontology annotations
Aspect: molecular function
Evidence codes: IBA biological aspect of ancestor; IMP mutant phenotype

Genes annotated directly (4):
- CPS1: enables, IMP PMID:2026161; IBA
- TRE2 (putative zinc metalloprotease): enables, IBA
- VPS70 (putative zinc metalloprotease): enables, IBA
- TRE1 (Tre1p): enables, IBA

Further genes annotated to more specific terms (6):
- YOL153C (pseudo)
- MIY3 (Miy3p)
- KEX1
- MIY2 (ubiquitinyl hydrolase 1)
- ATG42
- PRC1

GO term: carboxypeptidase activity
Catalysis of the hydrolysis of a single C-terminal amino acid residue from a polypeptide chain.
Identifier: GO:0004180
Parent terms: is a exopeptidase activity
Child terms with annotated genes: metallocarboxypeptidase activity (2); serine-type carboxypeptidase activity (3); cysteine-type carboxypeptidase activity (2)
